MRPL2 (Homo sapiens): relations recorded in MSigDB transcription factor motif sets

MRPL2 has its expression controlled by ESRRA; FOXO4; HNF4A; OR5I1; PAX4; SP1.